EMP24 GP25L
Saccharomyces cerevisiae, YeastEnrichr library Pfam Domains 2019

Set type: genes whose proteins contain a domain or belong to a family

Genes (9):
ERP4 RRT6 EMP24 ERV25 ERP5 ERP2 ERP6 ERP1 ERP3
